[Brevibacterium] flavum: curated Gene Ontology annotations
Source: UniProt-GOA
Evidence codes: IMP mutant phenotype

DNA-binding transcription factor activity (molecular function, GO:0003700)
- YH66_11025 (Sugar ABC transporter substrate-binding protein): enables, IMP PMID:20055984
